Ras protein signal transduction
Bos taurus, Gene Ontology annotations

An intracellular signaling cassette in which a small monomeric GTPase of the Ras subfamily relays a signal.

Identifier: GO:0007265
Synonyms: Ras mediated signal transduction
Parent terms: is a small GTPase-mediated signal transduction
Aspect: biological process
Evidence codes: IBA biological aspect of ancestor; IEA electronic annotation

Genes annotated directly (3):
- MAPKAPK5 (MAPK activated protein kinase 5): involved in, IBA; IEA
- RASSF1 (Ras association domain family member 1): involved in, IBA; IEA
- KSR1 (kinase suppressor of ras 1): involved in, IBA; IEA

Genes annotated directly: involved in, IEA (10):
GRB2 PLCE1 HRAS RB1 CDKN1A RIT1 CCNA2 KRAS CDKN2A GRAP

Genes annotated directly: involved in, IBA (17):
DOK1, DOK2, DOK3, KSR2, RAF1, RAPGEF1, RAPGEF2, RAPGEF6, RASGEF1B, RASGRF1, RASGRF2, RASGRP1, RASGRP2, RASGRP4, RERG, SOS1, USP50
